hyperprolinemia type 2
Caenorhabditis elegans, Alliance of Genome Resources disease annotations

A hyperprolinemia that has material basis in homozygous or compound heterozygous mutation in the pyrroline-5-carboxylate dehydrogenase gene on chromosome 1p36.

Identifier: DOID:0080543
Synonyms: 1 alpha pyrroline-5-carboxylate dehydrogenase deficiency; 1-pyrroline-5-carboxylate dehydrogenase deficiency; deficiency of pyrroline-5-carboxylate reductase; HPII; hyperprolinemia type II; HYRPRO2
Parent terms: is a autosomal recessive disease; is a hyperprolinemia
Evidence codes: IEA electronic annotation

Associated genes (1):
- alh-6 (Aldehyde dehydrogenase domain-containing protein;L-glutamate gamma-semialdehyde dehydrogenase): implicated via orthology, IEA based on ALDH4A1 (Hsa), Aldh4a1 (Mmu), P5cdh1 (Dme)
